Organism: Homo sapiens
Source: Harmonizome dataset DrugBank Drug Targets
Set type: drug
Association: protein-drug associations by manual literature curation
Measurement: association by literature curation

Genes (20):
GABRG2, GABRG1, GABRQ, CYP3A7, GABRA2, GABRA1, GABRB3, CYP2C9, GABRA5, GABRA4, CYP3A5, GABRG3, GABRP, GABRA3, GABRD, GABRE, GABRA6, GABRB2, GABRB1, CYP3A4

Set: Alprazolam
A member of the class of triazolobenzodiazepines that is 4H-[1,2,4]triazolo[4,3-a][1,4]benzodiazepine carrying methyl, phenyl and chloro substituents at positions 1, 6 and 8 respectively. Alprazolam is only found in individuals that have taken this drug. (Chemical Entities of Biological Interest Ontology, CHEBI_2611)
Link: http://www.drugbank.ca/drugs/DB00404
